PMC7136968-EMMM-12-e11466-s004.xlsx-GeneSets-CAF Down - Skin RDEB-SCC CAF Vs Dermal Fb - GSE37738
Homo sapiens, Enrichr library Rummagene signatures

Study: PMC7136968, GSE37738
Set type: gene sets mined from supplementary tables of open-access papers
Resource: https://rummagene.com/

Labelled down (530):
PLD1, APOL4, CA11, GCHFR, CDC42EP4, PPARG, ABCA8, KCNS2, PSG1, MST1R, CD302, LSS, NT5E, ZDHHC11B, DKK2, TMEM176B, CDON, ALDH16A1, ERFE, SAP30L, FAM3C, LSAMP, CFAP65, STRBP, KLF3,
ARHGEF3, GGA2, GNG2, NFIX, SH3D19, EMCN, TMEM100, MUC20, IFIT3, CLDN11, ENOX1, CD70, RAI2, SOCS3, NR0B1, PHKG1, PTGIS, CREB5, ADM, PIK3R1, CLIC6, DZIP3, BCL2, PDE7A, PENK,
KREMEN1, TMEM8B, MAP7, YPEL4, ARRDC3, SHMT1, CXCL14, XPNPEP2, AHNAK2, CLEC3B, ADH5, IL6R, CDH6, MMP27, SEC62, CTSO, IGFLR1, IFIH1, FAM117B, ZSCAN18, MEOX2, WNT11, SMARCA2, APLN, CDHR3,
HLA-DRB4, SLC9A9, PRRT2, ADH1B, FBLN2, RTN4RL1, KCTD3, INSYN1, PGF, E2F8, RUBCNL, PROS1, SLC47A2, CELF2, LYNX1-SLURP2, LRIG3, SLC16A7, C1QTNF2, KCNJ12, CYP21A1P, B2M, DCN, LIPC, KCNJ18, CYP21A2,
GAS1, EPHB6, SLC6A15, NUDT7, MRGPRF, KITLG, C1RL, RNF19A, GMPR, GALNT16, RSPO1, MTCL1, CDC25B, CPM, CIITA, RGS20, IRF2, RCAN2, TNXB, FAM180A, LRRK2, PLA2G4A, AKR1C1, FGF13, HS6ST1,
STK3, CDCA7, ACYP1, EPSTI1, VSTM4, NKD2, CAMK2N2, PLEKHG1, ANKRD33B, IFIT2, TRERF1, LVRN, AQP1, EGFL6, IFIT1B, TXLNB, CLDN23, PTX3, RASSF8, MANSC1, MREG, LRRCC1, NID2, CD40, DPYD,
SELENBP1, MTMR11, SYNE2, ADAM32, GCC2, OLFM2, AKR1C3, IGF1, SLC7A14, ELAPOR2, HECTD3, PHACTR3, EPHX1, TPM1, CMYA5, IL6ST, DAPK2, TRPC3, ACADS, ETV1, RGMA, MYLIP, IFITM1, RABGAP1, GRAMD1C,
NCOA2, TIMP4, APOC1, CFD, GAB1, GRK5, ESR1, MYCBPAP, ACSS1, SNED1, DENND2A, CYP19A1, SEMA6A, AKAP12, SYNE3, IGSF10, BRINP1, ZNF704, USP53, BCL11B, RSPO3, RIPOR3, PTGFR, OSR1, NHEJ1,
ABRAXAS1, F10, PGRMC1, TMEM37, ALDH1A3, SHC2, CNKSR3, PDPN, IGSF3, LRRC37A2, IFITM3, PSG8, LRRC37A3, ZFP36, MITF, TNXA, TRABD2B, ARID5B, ANGPTL2, LPIN1, SRPX, GBP2, FAM184A, GARNL3, SMOC2,
THBS4, P2RX7, SLC2A8, CCDC191, AQP9, PSIP1, LTBP4, WWOX, DDX60, NOVA1, SCLT1, PAM, YPEL2, NANOGP1, WEE1, MAP4K4, CACNA1G, MCUB, IL7, MBP, VIT, CSGALNACT1, ISM1, THOC1, AKR1C4,
BOC, NAMPT, ANK1, ANKRD12, SEMA3F, EHBP1, UBE2D1, RAB11FIP2, B3GNT8, CPXM1, SMPDL3A, C1R, SEMA3A, ASPA, TGFBR3, CCBE1, PLCB1, ADD3, PSG7, PSG4, PARP9, PON3, FGD4, SPON1, CNTN1,
DPY19L1, ACKR4, TRAF3IP2, CXCL2, COL4A5, MYCBP2, GNAZ, MASP1, SLC25A41, DNM1, CEACAM5, ZFP36L2, TNFSF13B, WWTR1, CACHD1, CEACAM1, ALDH3A2, STAP2, EFNA5, HLA-DRB3, SALL2, FAXDC2, LDLR, AKR1C2, CPT1C,
CEACAM6, SHOX2, PDGFRA, PRRX2, CD47, IL13RA2, ADH1C, IL1R1, EBF3, N4BP2L1, SPRY2, TLE1, LYNX1, FGF18, ZNF436, DCLK1, PRUNE2, IL1R2, SLC47A1, RAB3D, AP1S2, MEDAG, SERP2, RIDA, ADAMTS5,
DYNC2H1, TPRG1, FZD5, CXCL3, PLPP3, CACNB2, APOL3, BCHE, MTHFR, ST6GALNAC3, CEACAM7, GUCY1B1, ASPM, SVIL, DRC10, PSG6, SOD3, PBX4, ZRANB3, PYCARD, LMO2, PRRX1, MAN1A1, TMEM35A, SPRY1,
DOCK4, STEAP1B, RDH5, CEBPA, TAF1A, JADE2, PDGFD, MYO15B, VWCE, PDGFRL, TMEM65, FAM110B, SUCLG2, MRE11, MELTF, STOM, LRRC37B, ADRB2, OLFML2B, IL18R1, NLGN1, PLXDC1, PPL, HSPA12B, C5,
CLK4, OSR2, ADAMTSL4, LSP1, ARHGAP20, CD44, FLRT3, GBP3, FRAS1, APOL1, PDZRN3, GSTM5, APOD, WLS, MAOA, SLC2A10, DAPK1, NANOGP8, HGF, MAF, RETREG1, CTSS, MFAP4, AOX1, SGMS1,
TWIST1, PNISR, GHR, IL15RA, SECTM1, MAOB, HLA-DRA, EDA, TNFRSF14, CAMK2N1, TFPI, OLFML1, SLC25A27, ACVRL1, STEAP1, GLDN, PSG9, TMTC4, ENPP2, TBC1D8, SRD5A2, STAMBPL1, HLA-DRB1, CKB, SLC40A1,
RAB7B, POGLUT3, PPARGC1A, C1GALT1, PLSCR1, PDCD4, CYYR1, ADH1A, APOL2, ACVR1C, EEPD1, GSTM1, RBPJ, HR, GPC3, CAMK2D, KIAA0930, PKD1L2, MAFB, EMX2, FYCO1, FBLN1, EYA1, SLC44A1, YBX2,
SMAD6, GPSM2, ROM1, ZBTB44, RBM4, KRT7, ABCA6, FLT3LG, ARHGAP29, ZDHHC11, SLC12A7, S100A10, ATG14, BCAS1, TLR3, CFAP69, GBP1, SNX9, CFB, HLA-DOA, NANOG, BICC1, S100A3, REV3L, AXIN2,
APOE, CYP26B1, IFIT1, HTRA3, ARL6IP5, S100A4, SELENOP, WWC1, H6PD, MAN1C1, IRS1, GREM2, PRXL2A, PSG3, NTN1, TMTC1, VWA5A, TIPE3, PLEKHG4, CXCL1, TAFA2, GDF10, ANK2, SIPA1L2, CHDH,
HNRNPA3, RASD1, MAP3K8, MID1, JAK2, SPATA13, COLEC12, TRIM47, NAV2, DPYSL2, RHOBTB3, CISH, MEST, MAPT, LRRC37A, HLA-DRB5, PTGER2, PSD3, CILP, HSD17B7, RILP, IL17RD, BNC2, DIO2, SLC39A8,
KIT, HHIPL2, LIFR, MBNL3, RXFP1
